Transcription factor: SOX2 (SRY-box transcription factor 2)
Species: Homo sapiens
Database: ChEA3 tissue library, retina
Content: genes co-expressed with the factor in samples of this tissue

Co-expressed genes (300):
LRRN3, SORCS1, NWD2, TMTC2, AIF1L, PTPRO, CUX2, PAX6, NR2E1, MAB21L1, C2CD5, NCAM1, NES, ZNF662, MYB, ZNF300, PTPRD, MAPK8, ARHGEF26, DTX4, MTERF2, DMTF1, RIMS3, ADGRL2, WDR48,
SENP7, TTC14, CLK1, RNF144A, MOB3B, ZNF84, TMTC4, ZNF248, TIA1, KMT5B, TRIM24, PLPPR1, ZFP62, BHLHE22, ZNF117, VASH2, DENND11, ARHGAP21, KIDINS220, ASCL1, WDR19, SEMA6A, HECTD2, MEX3A, JAKMIP2,
GPM6A, RBM5, RBM4B, STON1, CREBZF, NSG2, TOX, GRIA2, HNRNPDL, PKIA, KIAA0408, STOX2, SF3B1, ZSWIM5, MAGI1, GTF2IP1, CXXC4, CELF2, PNISR, PURG, TFDP2, LRRTM2, SCN3A, HEYL, EPC2,
PLXNC1, LGR4, SRGAP3, CCDC14, ARGLU1, GTF2IRD2B, FBXW7, CNR1, TRIM71, FOXN4, BCHE, NEUROG2, GRIP1, DPY19L2, ZNF22, THSD7A, KIF5C, CADM3, MEIS1, EPM2AIP1, SLC25A27, SCN2A, PTPRZ1, TRIM67, SLC4A8,
DACH1, PTMA, CEP41, RIMKLB, KIT, GLI3, CASTOR3P, CDH20, FYN, RP11-798K23.5, FNBP1L, ERV3-1, MAP3K7, PCGF3, POGZ, ADAMTS18, MARCKS, CCNA1, STMN1, DCLK2, FGFBP3, KLF12, POU3F2, TSTD2, CYP4F25P,
ZHX2, SESTD1, LSM11, PTF1A, KLHL7, ZIC2, OGA, LHX9, GTF2IP4, CLVS1, USP47, MTERF4, KCNMB4, HNRNPH1, RP11-248C1.3, ZC2HC1A, SULT1C4, PAN3, TOP2B, ZIC3, SNRPGP10, ADGRA1, RNPC3, SOX4, PCDHB15,
ZNF608, CD200, ARK2C, FZD5, FGF9, NSD3, CCDC34, CREB1, MVB12B, SORCS2, NKTR, SFPQ, BACH2, RCBTB2, YTHDC1, GNG2, FXYD6, RP3-403A15.5, CAMK4, SSBP2, TAC1, ZNF704, C14orf39, TMEM218, UBXN7,
TNKS, METTL3, NRCAM, DCLK1, CGN, PRDM13, ZIC5, PCDH19, PLCH1, CRACD, ZNF3, ANKRD10, AGO4, CXCR4, CGGBP1, AGAP4, PDE7A, SLC7A3, AP002530.2, ANAPC4, ZSCAN9, CSRNP3, TRIM45, EPHA5, UHRF2,
ILDR2, FEZF2, RNF146, ENKUR, FUBP1, RIPOR2, CCDC88A, ADGRB3, FAM184B, C9orf72, CCNT2, PSD2, ADAM1A, ZDHHC17, CCDC39, REV1, ZKSCAN7, MAGEE2, DLL1, TMEM178A, INPP5F, NXF2B, CASD1, EPC1, MSL2,
GRIA4, TFAP2B, LUC7L3, HNRNPA1, SATB1, NHLRC3, XPR1, NREP, AP4B1, MRPL9P1, H3-3A, RBM17, ZBED5, USPL1, ZNF354C, ATL1, ZSCAN26, ZNF711, PHC1, P2RY12, HP1BP3, KANSL3, EPHB2, RNF38, TUBA1A,
CNTRL, P2RY1, PPIEL, CTD-2195M15.1, SPIN1, NBPF12, ZNF512, TMEM169, HMGB1, TRMT13, SCUBE3, GRIA1, NAA16, PGAP1, NAALAD2, CHD4, RP11-480N24.4, ZBTB10, MATR3, BARHL2, VSTM2B, ST6GAL2, RP11-488L18.6, ASXL3, VSX2,
REEP1, RP11-213G2.5, MLLT10, RSRC2, SREK1, FSTL4, WASF1, MED28, RRN3P1, SMIM18, C2orf68, SMARCAD1, FABP7, MARCKSL1, TENM4, HNRNPK, CPNE4, TTC21B, ZC3H13, CNOT6, RBM8A, ATAT1, RBPJ, TOX3, NR2C2
